protonema
Homo sapiens, Harmonizome dataset TISSUES Text-mining Tissue Protein Expression Evidence Scores

The primary usually filamentous thalloid stage of the gametophyte in mosses and in some liverworts comparable to the prothallium in ferns. (BRENDA Tissue and Enzyme Source Ontology, BTO_0001134)

Set type: tissue
Association: protein-tissue associations from automated text-mining of biomedical literature
Measurement: association by text-mining

Genes (37):
SNRK STPG1 ACTR2 HTATIP2 GANAB CLPP BAIAP2 PSMD4 PPCS GANC NR1D1 FLAD1 ERG MYB ATN1 HMGA1 HK1 ADK TPI1 ARPC3 GAA CALM3 CALM2 CALM1 DICER1
GUSB HMGA2 SCD MGAM PFKM LOX PKLR PYGB PYGL PYGM PKM PPARA
